microRNA set: protein kinase A catalytic subunit binding (GO:0034236)
Species: Mus musculus
Database: miEAA, GO Annotations indirect mature

microRNAs (50):
mmu-miR-1192, mmu-miR-124-3p, mmu-miR-124-5p, mmu-miR-136-5p, mmu-miR-145a-5p, mmu-miR-155-5p, mmu-miR-15a-5p, mmu-miR-17-5p, mmu-miR-181a-5p, mmu-miR-185-5p, mmu-miR-1912-3p, mmu-miR-1943-5p, mmu-miR-202-3p, mmu-miR-202-5p, mmu-miR-205-5p, mmu-miR-223-3p, mmu-miR-290a-5p, mmu-miR-292a-5p, mmu-miR-3065-5p, mmu-miR-3079-3p, mmu-miR-3093-3p, mmu-miR-329-3p, mmu-miR-340-5p, mmu-miR-343, mmu-miR-344-3p,
mmu-miR-344g-3p, mmu-miR-3473a, mmu-miR-3473c, mmu-miR-34b-5p, mmu-miR-362-3p, mmu-miR-362-5p, mmu-miR-425-5p, mmu-miR-466f-3p, mmu-miR-466h-3p, mmu-miR-466m-3p, mmu-miR-466o-3p, mmu-miR-466q, mmu-miR-467f, mmu-miR-495-3p, mmu-miR-496a-3p, mmu-miR-669c-3p, mmu-miR-669f-3p, mmu-miR-706, mmu-miR-709, mmu-miR-712-5p, mmu-miR-758-3p, mmu-miR-7b-5p, mmu-miR-882, mmu-miR-883b-5p, mmu-miR-9-5p
